GO0004758 serine c palmitoyltransferase activity
Homo sapiens, miEAA, miRWalk GO mature

microRNAs (8):
hsa-miR-16-5p hsa-miR-221-3p hsa-miR-21-5p hsa-miR-186-5p hsa-miR-454-3p hsa-miR-122-5p hsa-miR-92a-3p hsa-miR-374b-5p
